Organism: Rattus norvegicus
Source: Reactome, Enrichment Map gene sets
Note: members projected from human orthologs

Genes (4):
- Pparg (peroxisome proliferator-activated receptor gamma)
- Rxra (retinoid X receptor alpha)
- Ncor2 (nuclear receptor co-repressor 2)
- Hdac3 (histone deacetylase 3)

Pathway: Adipogenesis
Identifier: 10185359
